Organism: Aspergillus nidulans FGSC A4
Source: Gene Ontology annotations
Aspect: biological process
Evidence codes: IBA biological aspect of ancestor; IEA electronic annotation

Genes annotated directly (2):
- trm10 (tRNA (guanine(9)-N(1))-methyltransferase): involved in, IBA
- trm5 (tRNA (guanine) methyltransferase): involved in, IBA; IEA

GO term: tRNA N1-guanine methylation
The process whereby a guanine in tRNA is methylated at position N1 of the guanine.
Identifier: GO:0002939
Parent terms: is a tRNA methylation
